Organism: Homo sapiens
Source: Harmonizome dataset TISSUES Text-mining Tissue Protein Expression Evidence Scores
Set type: tissue
Association: protein-tissue associations from automated text-mining of biomedical literature
Measurement: association by text-mining

Genes (272):
MYF5 MYOD1 PAX3 MYOG MYF6 PAX7 PAX1 SHH FGF6 VGLL2 MYRF MYMK SIX4 SCUBE2 LRRN1 FGF4 HES6 ACTC1 LMCD1 SIX1 MYH6 NRK VGLL3 MYL10 SELENON
MYOM2 DMRT2 NOG SHISA2 MEF2A MEF2D STAC3 POPDC3 NFAM1 WNT11 FGFR4 DAG1 WNT1 CDH2 CACNG4 SOX6 KLHL31 FOXJ3 WNT3A FLRT1 CHRNA1 TCF15 MYL1 VGLL1 TTN
PALMD FGF8 MYEF2 ZIC1 TWIST2 ATOH8 SIM1 MNX1 MEOX2 ARL6IP1 POPDC2 GLI2 SCX MYO18A MUSK ENO3 LAMC1 COL19A1 GLIS1 TBX6 ARL6 PITX2 MSGN1 B3GAT1 ACHE
MSTN LBX1 SLC2A4RG FOXK2 ZNF484 MYBPC1 CRYAB FRG1 LTO1 FLRT2 TNC SCUBE3 COL15A1 TPM1 FGF1 FN1 RTN2 PVALB SRF ZNF395 TLE2 MEF2C SEMA6B BMP4 PTBP3
CS PTCH1 MYL3 GLI1 FOXK1 TAGLN ARID5B IFNLR1 NEB ITM2A TM4SF5 LAMB2 SIX5 PRICKLE2 NFE2L3 WNT6 CDON TNNT2 ZIC4 PLAAT5 COL12A1 RHOA IGFBP5 ADAMTS20 CDH4
SCUBE1 MBNL2 TBX22 SOX5 GNAI3 GPR37 ANO5 MLC1 FGF5 BCHE PRICKLE1 FGF2 SGCA FOXJ2 MET PTBP1 LAMA1 FXR1 IGFBP7 PAX9 CHST11 TLE3 TUBG1 FBXW2 SGCB
FGFR1 GNAI2 GLRX2 LEF1 HSPB2 VCL FRAS1 GLB1 MESP2 PLXNA3 BMP1 CA3 ANGPTL7 PCNA DMD POPDC1 EN2 RFXANK COL5A2 FXR2 HLTF VASP GPC4 CFL2 DLL1
MEP1B NOTCH1 EFEMP2 TLE4 PPFIA1 HLX NUMB CMKLR2 RXRG SEMA5A FOXD2 EYA2 TNK2 TLE5 FOXRED1 EN1 COLEC12 MCM4 MYL2 IGFBP6 MIR27B SGCG COL6A1 SDC2 TGFB2
MB ITGA7 DNAH8 GLI3 MAP4K4 HRC ADAMTS9 ID3 ZIC3 ENG PDGFRA CTBP1 EPHB3 CELF1 FZD9 HOXC6 EXT2 PTCH2 EPHA4 PTBP2 B3GAT2 TNMD MYBPC2 CTBP2 FST
SIX6 TLE1 TES MESP1 CASQ1 MCM3 CNBP SULF1 WNT5B LFNG SMO FAU HOXA13 ZIC2 NCAM1 MYH2 MYH1 OXCT1 IPPK MSX1 FRY ID2 TDG SEMA3A ADSS2
IGF2R FHL1 ADGRV1 BIN1 EVL KLHL2 MBNL1 TNNT1 ACTG1 ROBO2 SGCD DLX3 HNF4A WNT3 JAM3 NGF YWHAE NEO1 CAND2 USH2A NTF3 ALYREF

Set: myotome
The portion of an embryonic somite from which skeletal musculature is produced. (BRENDA Tissue and Enzyme Source Ontology, BTO_0000742)
